Organism: Homo sapiens
Source: Rat Genome Database disease ontology annotations
Evidence codes: IMP mutant phenotype

Genes annotated directly (1):
- PTN (pleiotrophin): IMP PMID:1464602

Disease: adrenal carcinoma
An adrenal cancer that is located in the cortex (steroid hormone-producing tissue) of the adrenal gland and that has material basis in abnormally proliferating cells derives from epithelial cells.
Identifier: DOID:3950
Synonyms: carcinoma of the adrenal gland
Parent terms: is a carcinoma; is a adrenal gland cancer
